microRNA set: regulation of insulin secretion (GO:0050796)
Species: Mus musculus
Database: miEAA, GO Annotations indirect mature

microRNAs (88):
mmu-miR-770-3p, mmu-miR-324-3p, mmu-miR-381-3p, mmu-miR-30c-5p, mmu-miR-297a-5p, mmu-miR-466k, mmu-miR-149-5p, mmu-miR-1198-5p, mmu-miR-297b-5p, mmu-miR-30d-5p, mmu-miR-466e-5p, mmu-miR-362-3p, mmu-miR-665-3p, mmu-miR-10b-5p, mmu-miR-30b-5p, mmu-miR-340-5p, mmu-miR-98-5p, mmu-miR-511-3p, mmu-miR-19a-3p, mmu-miR-19b-3p, mmu-miR-125a-5p, mmu-miR-136-5p, mmu-miR-181b-5p, mmu-miR-466l-5p, mmu-miR-465c-5p,
mmu-miR-539-3p, mmu-miR-3089-5p, mmu-miR-1199-5p, mmu-miR-5101, mmu-miR-297c-5p, mmu-miR-27b-3p, mmu-miR-7b-5p, mmu-miR-3572-3p, mmu-miR-465b-5p, mmu-miR-10a-5p, mmu-miR-3073a-3p, mmu-miR-30a-5p, mmu-miR-329-3p, mmu-miR-411-5p, mmu-miR-466m-3p, mmu-let-7b-5p, mmu-miR-27a-3p, mmu-miR-9-5p, mmu-miR-301b-3p, mmu-miR-142a-3p, mmu-miR-296-3p, mmu-miR-706, mmu-miR-466p-5p, mmu-miR-669f-3p, mmu-miR-30e-5p,
mmu-miR-351-5p, mmu-miR-669b-5p, mmu-miR-344b-3p, mmu-let-7i-5p, mmu-miR-467f, mmu-miR-3101-5p, mmu-miR-466i-3p, mmu-miR-184-3p, mmu-miR-495-3p, mmu-miR-15a-5p, mmu-miR-129-5p, mmu-miR-873a-5p, mmu-miR-339-5p, mmu-miR-384-5p, mmu-miR-804, mmu-miR-124-3p, mmu-miR-654-3p, mmu-miR-125b-5p, mmu-miR-425-5p, mmu-miR-1195, mmu-miR-410-5p, mmu-miR-465a-5p, mmu-miR-299a-3p, mmu-miR-1192, mmu-miR-155-5p,
mmu-miR-146a-5p, mmu-miR-223-3p, mmu-miR-466f, mmu-miR-298-5p, mmu-miR-466o-3p, mmu-miR-466f-3p, mmu-miR-122-5p, mmu-miR-140-5p, mmu-miR-466a-5p, mmu-miR-694, mmu-miR-1187, mmu-miR-466i-5p, mmu-miR-466d-5p
